# ubiquitin-dependent ERAD pathway

Organism: Homo sapiens
Source: Harmonizome dataset GO Biological Process Annotations 2023
Set type: biological process
Association: gene-biological process associations from curated gene annotations
Measurement: association by literature curation

The chemical reactions and pathways resulting in the breakdown of proteins transported from the endoplasmic reticulum and targeted to cytoplasmic proteasomes for degradation. This process acts on misfolded proteins as well as in the regulated degradation of correctly folded proteins. (Gene Ontology, GO_0030433)

Genes (74):
AMFR, ANKZF1, AUP1, BAG6, CALR, CALR3, CANX, CLGN, DERL1, DERL2, DERL3, DNAJB2, DNAJB9, DNAJC10, ECPAS, EDEM1, EDEM2, ERLEC1, ERLIN1, ERLIN2, FAF1, FAF2, FAM8A1, FBXO17, FBXO2,
FBXO27, FBXO44, FBXO6, FOXRED2, HERPUD1, HSP90B1, HSPA5, JKAMP, MAN1A1, MAN1B1, MARCHF6, NCCRP1, NPLOC4, OS9, PSMC6, RHBDD2, RNF103, RNF121, RNF175, RNF185, RNF5, SEC61B, SEL1L, SELENOS, SGTA,
STT3B, STUB1, SYVN1, TMEM129, TMEM67, TMUB1, TMUB2, TRIM13, TRIM25, UBE2G2, UBE2J1, UBE2J2, UBE4A, UBE4B, UBQLN1, UBQLN2, UBXN10, UBXN4, UBXN8, UFD1, USP19, VCP, WFS1, YOD1

Link: http://amigo.geneontology.org/amigo/term/GO_0030433
